Organism: Canis lupus familiaris
Source: miRDB v6.0
Method: targets predicted by MirTarget, scored from 50 to 100; a score above 80 is most likely real

Predicted targets, score 80 to 90 (31):
- ACVR2A (activin A receptor type 2A)
- ADAM19 (ADAM metallopeptidase domain 19)
- AP3B2 (adaptor related protein complex 3 subunit beta 2)
- ARL8B (ADP ribosylation factor like GTPase 8B)
- ASCL2 (achaete-scute family bHLH transcription factor 2)
- ATF3 (activating transcription factor 3)
- CAMKK1 (calcium/calmodulin dependent protein kinase kinase 1)
- CCDC15 (coiled-coil domain containing 15)
- CCDC184 (coiled-coil domain containing 184)
- CNP (2',3'-cyclic nucleotide 3' phosphodiesterase)
- CUBN (cubilin)
- DCUN1D3 (defective in cullin neddylation 1 domain containing 3)
- FKBP1A (FKBP prolyl isomerase 1A)
- GRIPAP1 (GRIP1 associated protein 1)
- JOSD1 (Josephin domain containing 1)
- LOC489516 (heparan sulfate glucosamine 3-O-sulfotransferase 3B1)
- MRPL52 (mitochondrial ribosomal protein L52)
- MSR1 (macrophage scavenger receptor 1)
- MYADM (myeloid associated differentiation marker)
- NALF2 (NALCN channel auxiliary factor 2)
- PPP1R3C (protein phosphatase 1 regulatory subunit 3C)
- PRKG1 (protein kinase cGMP-dependent 1)
- PSPC1 (paraspeckle component 1)
- PTPA (protein phosphatase 2 phosphatase activator)
- RBM14 (RNA binding motif protein 14)
- RNFT2 (ring finger protein, transmembrane 2)
- RPUSD3 (RNA pseudouridine synthase D3)
- SENP8 (SUMO peptidase family member, NEDD8 specific)
- SLC2A2 (solute carrier family 2 member 2)
- TLCD5 (TLC domain containing 5)
- UBE4A (ubiquitination factor E4A)

Predicted targets, score 90 to 100 (8):
- CXXC5 (CXXC finger protein 5)
- ARFIP2 (ADP ribosylation factor interacting protein 2)
- RPRD1B (regulation of nuclear pre-mRNA domain containing 1B)
- FCGRT (Fc gamma receptor and transporter)
- TSSK3 (testis specific serine kinase 3)
- SHH (sonic hedgehog signaling molecule)
- CCDC6 (coiled-coil domain containing 6)
- SORBS2 (sorbin and SH3 domain containing 2)

Transcript models since retired from RefSeq, score 80 or more (62):
XM_014118885, XM_014120109, XM_014120114, XM_014112460, XM_014120496, XM_005631965, XM_014113083, XM_014113783, XM_014120111, XM_014120107, XM_014120106, XM_014120123, XM_014120120, XM_014116570, XM_005635182, XM_014119561, XM_014120113, XM_014121473, XM_014121475, XM_014115082, XM_005616198, XM_014122802, XM_014120121, XM_014120105, XM_005631845,
XM_014111784, XM_014115084, XM_014120131, XM_005619664, XM_003434944, XM_014107369, XM_545655, XM_005631844, XM_014120117, XM_014120124, XM_014121308, XM_014121476, XM_014110364, XM_546199, XM_014120125, XM_014120122, XM_014108123, XM_014118890, XM_014120115, XM_014120126, XM_014120108, XM_532173, XM_014121725, XM_005628300, XM_014121474,
XM_014112224, XM_014120116, XM_014120110, XM_005621454, XM_014118351, XM_014107368, XM_005623213, XM_014120112, XM_003433287, XM_005619319, XM_005635181, XM_003638804

microRNA: cfa-miR-8844
